# positive regulation of very-low-density lipoprotein particle clearance (GO:0110119)

Organism: Mus musculus
Source: miEAA, GO Annotations mature

microRNAs (1):
- mmu-miR-379-5p
